Organism: Mus musculus
Source: miEAA, miRPathDB GO Cellular component mature

microRNAs (2):
- mmu-miR-206-3p
- mmu-miR-222-3p

microRNA set: microtubule organizing center
